Organism: Caenorhabditis elegans
Source: Alliance of Genome Resources disease annotations
Evidence codes: IEA electronic annotation

Associated genes (22):
- ctl-1 (Catalase-2): marker via orthology, IEA based on CAT (Hsa)
- ctl-2 (Peroxisomal catalase 1): marker via orthology, IEA based on CAT (Hsa)
- ctl-3 (Catalase): marker via orthology, IEA based on CAT (Hsa)
- daf-12 (Nuclear hormone receptor HR3;Nuclear hormone receptor family member daf-12): implicated via orthology, IEA based on VDR (Hsa)
- daf-2 (Insulin-like receptor subunit beta;Protein kinase domain-containing protein;receptor protein-tyrosine kinase): marker via orthology, IEA based on IGF1R (Hsa)
- F56A4.3 (GST N-terminal domain-containing protein): implicated via orthology, IEA based on GSTP1 (Hsa)
- F56A4.4 (GST N-terminal domain-containing protein): implicated via orthology, IEA based on GSTP1 (Hsa)
- fkb-2 (peptidylprolyl isomerase): implicated via orthology, IEA based on FKBP1B (Hsa)
- fshr-1 (G-protein coupled receptors family 1 profile domain-containing protein): implicated via orthology, IEA based on TSHR (Hsa)
- gst-1 (Glutathione S-transferase P): implicated via orthology, IEA based on GSTP1 (Hsa)
- gst-10 (Glutathione S-transferase P 10;glutathione transferase): implicated via orthology, IEA based on GSTP1 (Hsa)
- gst-23 (Glutathione S-transferase): implicated via orthology, IEA based on GSTP1 (Hsa)
- gst-25 (Glutathione S-transferase): implicated via orthology, IEA based on GSTP1 (Hsa)
- gst-41 (glutathione transferase): implicated via orthology, IEA based on GSTP1 (Hsa)
- mthf-1 (putative methylenetetrahydrofolate reductase (NADPH)): implicated via orthology, IEA based on MTHFR (Hsa)
- nhr-48 (Nuclear hormone receptor family member nhr-48;Nuclear receptor domain-containing protein): implicated via orthology, IEA based on VDR (Hsa)
- pat-3 (Integrin beta pat-3): marker via orthology, IEA based on ITGB3 (Hsa)
- ptpn-22 (Protein-tyrosine-phosphatase): implicated via orthology, IEA based on PTPN22 (Hsa)
- slc-25A42 (Mitochondrial coenzyme A transporter SLC25A42): implicated via orthology, IEA based on LEU5 (Sce)
- srp-2 (Serpin domain-containing protein): implicated via orthology, IEA based on SERPINE1 (Hsa)
- srp-8 (Serpin domain-containing protein): implicated via orthology, IEA based on SERPINE1 (Hsa)
- Y45G12C.3 (GST N-terminal domain-containing protein): implicated via orthology, IEA based on GSTP1 (Hsa)

Further genes annotated to more specific terms (5):
cah-5, cah-3, unc-104, sex-1, cah-6

Disease: Graves' disease
An autoimmune disease of endocrine system that involves production of excessive amount of thyroid hormones, located in thyroid gland.
Identifier: DOID:12361
Synonyms: autoimmune hyperthyroidism; Basedow's disease; Basedow disease; Basedows disease; exophthalmic goiter; exophthalmic goiters
Parent terms: is a autoimmune disease of endocrine system; is a goiter; is a hyperthyroidism; is a orbital disease
Child terms with annotated genes: Graves ophthalmopathy (12)
